Gene list: phe
Species: Homo sapiens
Database: Harmonizome dataset GeneRIF Biological Term Annotations
Set type: biological term
Association: gene-biological term associations from literature-supported statements describing functions of genes
Measurement: association by literature curation

Genes (28):
ABCC4, ABCG1, ABL1, ACSL1, APLN, APLNR, BRCA1, CYBB, DHFR, DISC1, EHMT2, F7, F8, FRMD7, FUS, GSTP1, HLA-B, HLA-DRB1, PAH, PTGS2, PTH1R, PTH2R, PTS, PYCARD, S100B,
SERPINC1, SLC4A4, SOD1
